Organism: Homo sapiens
Source: Enrichr library Enrichr Users Contributed Lists 2020
Set type: gene lists contributed by users
Resource: https://maayanlab.cloud/Enrichr

Genes (296):
PLEKHA1, HRK, TEX9, GALNT14, PPP1R14C, TSC22D3, MFSD6L, RASD1, TRAM1, SP110, REC8, BCL11B, SLC28A3, OR10T2, SLC2A1, SPG11, ADAP2, LEPROTL1, ETS2, PKIB, BHLHE41, SULT1A4, DCN, NEK9, IL18BP,
KCNMB1, TBL1XR1, RAB34, TULP3, DUSP7, AFAP1L2, ANGPTL2, PMM2, VWA3A, NACC2, SULT1A1, DUSP11, HEXIM1, NME7, MFAP3, DNAH2, ANTXR1, KIAA1549, SNRNP40, IDH2, RIPK1, GPR68, IFI27L2, OGN, KLHL14,
SLC16A4, FOLR3, WBP1, CLCNKB, NCAN, SYNJ2, IRS2, SMNDC1, NFYA, IRX4, BGN, SMPD3, KRT18, CTSS, TRIP10, TRIM25, GABRA6, SPRED1, IFI27, LRFN3, VWA5A, EID3, CCNJL, ADRA1B, PARD6A,
CC2D2A, HOMER1, LHFPL3, ZNF729, TMEM177, LGI1, RPL39L, SHC4, ARID2, ZNF454, ZNF107, ISLR2, PDZRN3, PCDH8, ST8SIA5, RAB26, SBK1, ZNF208, CREB3L1, KCNE3, OR8H2, MUC6, GPR82, KIN, THPO,
ZBTB25, DNASE1L2, LZTS1, GEN1, PSCA, USP2, SIK2, SULT1A3, ANKRD55, GNB1L, ADAM7, FEZF2, PARP9, SLC38A5, ZNF786, CYFIP1, DEFB106A, TNP1, P2RY13, CRH, ZMYND8, RASSF3, KRT78, USP27X, HCN3,
ZNF488, APOBEC3G, APOBEC3B, ZNF91, DRC4, NAGA, CD248, WBP11, ABCD4, PYGO2, SEC24D, GDPD2, TMEM179B, HIPK4, BIRC2, PENK, BACE2, PER3, FMO2, NPC2, EPS8, PRPSAP2, PER2, DUSP6, MAOA,
BUD31, SULT1A2, MRPL22, AFF1, CXCL9, MAN2B1, FHL2, ANKRD35, NAV2, APOBEC3D, GFOD1, CA1, GCC1, NOS1AP, RAMP2, APOBEC3H, SP9, FOLR2, CMC1, NR1D1, ARHGAP17, PLXNA1, CCNL2, EXPH5, CDC37L1,
A2M, RHEBL1, NOC2L, SHPK, APH1B, SERTAD1, EGR2, ZNF99, IFI27L1, PSMB9, SPRY4, DEFB106B, EXOC8, F8, TLR1, PER1, ZNF346, PRPH, ZIC1, PIAS1, BLNK, SP100, TRIM24, CHAC2, CXCR1,
RCAN3, IL4, OR8H1, OR8H3, TP53RK, NAT14, SLC10A4, PTPRC, TXNDC16, KCNK2, DNAJC4, TMEM158, CD4, ARL5B, RASSF5, SLC4A9, EPHX2, AKAP8L, PARP14, MAS1, SPATA2L, LRRC39, ZBTB46, CCKBR, HRH1,
ZG16B, POLD4, RFC3, PPP2R3A, ATP4B, DNHD1, HSF4, APH1A, EPHB1, EFNB2, CHFR, SLX4, ZNF365, COLEC12, TSPAN11, UBASH3B, R3HDML, MIR29A, JDP2, EXOSC10, CLCNKA, CHI3L1, VWC2L, RARA, SLC7A6OS,
NUP37, TRPT1, TRIB2, RASSF7, SLC6A12, LRRTM1, KCTD1, TXNL4B, SESN3, CCDC68, GRK4, KCNH4, SLC39A11, OR9I1, VGF, TUSC1, BTBD10, ALPK3, SLC35H1, TLR7, DTHD1, SHISA3, DPF3, PBK, HS3ST2,
NXPH3, KLK9, OAZ3, EFNA3, ZBBX, APOBEC3F, DSTYK, CAMK1G, GRIK3, PADI2, RANBP2, CXCL12, ZDHHC23, FMOD, NET1, IL17B, FBXO31, GOSR2, FN1, CCDC39, STK3

Set: dawn vs (day, dusk, night)
